Spinal cord lesion
Homo sapiens, Human Phenotype Ontology gene annotations

Identifier: HP:0100561
Parent terms: is a Abnormal spinal cord morphology
Child terms with annotated genes: Syringomyelia (39); Hydromyelia (3)

Genes with this phenotype in their diseases (10):
- CCM2 (CCM2 scaffold protein): Familial cerebral cavernous malformation (ORPHA:221061, occasional)
- GLRX5 (glutaredoxin 5): Childhood-onset spasticity with hyperglycinemia (ORPHA:401866, frequent)
- KPNA3 (karyopherin subunit alpha 3): Autosomal dominant spastic paraplegia type 37 (ORPHA:171612, frequent)
- KRIT1 (KRIT1 ankyrin repeat containing): Familial cerebral cavernous malformation (ORPHA:221061, occasional)
- PDCD10 (programmed cell death 10): Familial cerebral cavernous malformation (ORPHA:221061, occasional)
- PIK3CA (phosphatidylinositol-4,5-bisphosphate 3-kinase catalytic subunit alpha): Familial cerebral cavernous malformation (ORPHA:221061, occasional)
- RTN2 (reticulon 2): Autosomal dominant spastic paraplegia type 12 (ORPHA:100993, frequent)
- SLC33A1 (solute carrier family 33 member 1): Autosomal dominant spastic paraplegia type 42 (ORPHA:171863, frequent)
- UBAP1 (ubiquitin associated protein 1): Autosomal dominant spastic paraplegia type 12 (ORPHA:100993, frequent)
- WASHC5 (WASH complex subunit 5): Autosomal dominant spastic paraplegia type 8 (ORPHA:100989, frequent)

Further genes annotated to more specific terms (42):
ABCA1 ACY1 ALPK3 ARHGAP19 B4GAT1 CCNQ CLP1 COG4 CREBBP CTNNB1 DDHD2 DDR2 DKK1 EP300 EXT1 EXT2 FBLN1 FBXO11 FEM1B FOXF1 HMGA2 HNRNPK IL11RA KDM1A LEMD3
LRRC7 MAU2 MBTPS2 NFIA NOTCH2 NOTCH3 NRAS POLR1A RAI1 RBM8A RUNX2 SETD2 SH2B1 SPARC TBX6 TM2D3 VANGL1
